Relations of Homo sapiens CCDC92 in MSigDB transcription factor motif sets, through Pathway Commons

CCDC92 has its expression controlled by ATP12A; CDX2; ESRRA; FOXO4; LEF1; RORA; SF1; SOX9; SRY; TCF3.